Organism: Mus musculus
Source: Gene Ontology annotations
Aspect: molecular function
Evidence codes: IBA biological aspect of ancestor; IDA direct assay; IEA electronic annotation; ISO sequence orthology; ISS sequence or structural similarity

Genes annotated directly (11):
- Anxa11 (annexin A11): enables, IDA PMID:12689336
- Cd300a (CD300A molecule): enables, ISO
- Esyt2 (extended synaptotagmin-like protein 2): enables, ISS; IBA; ISO
- Gabarap (gamma-aminobutyric acid receptor associated protein): enables, IBA; IEA; ISO
- Gabarapl2 (GABA type A receptor associated protein like 2): enables, IBA; IEA; ISO
- Map1lc3b (microtubule-associated protein 1 light chain 3 beta): enables, IBA; ISO
- Mfge8 (milk fat globule EGF and factor V/VIII domain containing): enables, IDA PMID:12000961
- Nf1 (neurofibromin 1): enables, ISS; ISO
- Pemt: enables, ISO
- Pltp (phospholipid transfer protein): enables, IEA; ISO
- Trem2 (triggering receptor expressed on myeloid cells 2): enables, IEA; ISO

Genes annotated directly: enables, IBA (4):
Esyt1, Esyt3, Gabarapl1, Map1lc3a

Shown not to apply (1):
- Rs1 (retinoschisis (X-linked, juvenile) 1 (human)): enables, IDA PMID:17325137

GO term: phosphatidylethanolamine binding
Binding to a phosphatidylethanolamine, a class of glycerophospholipids in which a phosphatidyl group is esterified to the hydroxyl group of ethanolamine.
Identifier: GO:0008429
Parent terms: is a phospholipid binding
